# ICD10:Q7

Organism: Homo sapiens
Source: DISEASES (Jensen lab), knowledge channel; confidence from 1 to 5

Genes annotated directly: confidence 4, UniProtKB-KW (35):
- ZIC1 (Zic family zinc finger 1)
- CYP26B1 (cytochrome P450 family 26 subfamily B member 1)
- CD96 (CD96 molecule)
- MSX2 (msh homeobox 2)
- RAB23 (RAB23, member RAS oncogene family)
- KDELR2 (KDEL endoplasmic reticulum protein retention receptor 2)
- SMAD6 (SMAD family member 6)
- TCF12 (transcription factor 12)
- RECQL4 (RecQ like helicase 4)
- SPG7 (SPG7 matrix AAA peptidase subunit, paraplegin)
- P4HB (prolyl 4-hydroxylase subunit beta)
- PPP3CA (protein phosphatase 3 catalytic subunit alpha)
- SKI (SKI proto-oncogene)
- ASXL1 (ASXL transcriptional regulator 1)
- IL11RA (interleukin 11 receptor subunit alpha)
- PHLDB1 (pleckstrin homology like domain family B member 1)
- PLOD2 (procollagen-lysine,2-oxoglutarate 5-dioxygenase 2)
- TGFBR2 (transforming growth factor beta receptor 2)
- EFNB1 (ephrin B1)
- TGFBR1 (transforming growth factor beta receptor 1)
- TWIST1 (twist family bHLH transcription factor 1)
- POR (cytochrome p450 oxidoreductase)
- IKBKG (inhibitor of nuclear factor kappa B kinase regulatory subunit gamma)
- MESD (mesoderm development LRP chaperone)
- ALX4 (ALX homeobox 4)
- ERF (ETS2 repressor factor)
- MEGF8 (multiple EGF like domains 8)
- THBS2 (thrombospondin 2)
- SEC24D (SEC24 homolog D, COPII component)
- MITF (melanocyte inducing transcription factor)
- CCDC134 (coiled-coil domain containing 134)
- SLC4A2 (solute carrier family 4 member 2)
- LRP5 (LDL receptor related protein 5)
- SNX10 (sorting nexin 10)
- FREM1 (FRAS1 related extracellular matrix 1)

Genes annotated directly: confidence 5, MedlinePlus | confidence 4, UniProtKB-KW (45):
ADAMTS2, AEBP1, ANO5, B3GALT6, B4GALT7, BMP1, C1R, C1S, CA2, CHST14, CLCN7, COL1A1, COL1A2, COL3A1, COL5A1, COL5A2, CREB3L1, CRTAP, DSE, EXT1, EXT2, FGFR1, FGFR2, FGFR3, FKBP10,
FKBP14, IFITM5, MBTPS2, OSTM1, P3H1, PLEKHM1, PLOD1, PPIB, SERPINF1, SERPINH1, SLC39A13, SP7, SPARC, TCIRG1, TENT5A, TMEM38B, TNFRSF11A, TNFSF11, TNXB, WNT1

Genes annotated directly: confidence 5, MedlinePlus (61):
ABCC9, CCN6, CEP120, CHST3, COL11A1, COL11A2, COL12A1, COL2A1, COL9A1, COL9A2, COL9A3, COMP, CSPP1, DYNC2H1, DYNC2I1, DYNC2I2, EVC, EVC2, FBN1, FBN2, FLNB, GATA4, GDF3, GDF6, GNAS,
IDH1, IDH2, IFT140, IFT172, IFT80, ITGB3, MATN3, MEOX1, MYBPC1, MYH3, MYO18B, PCNT, POLR1C, POLR1D, POP1, PRDM5, RMRP, RUNX2, SFRP4, SHOX, SLC26A2, SMARCAL1, SOX9, TCOF1, TGFB1,
TNNI2, TNNT3, TPM2, TRAPPC2, TRIP11, TRPV4, TTC21B, WDR19, WDR35, ZFPM2, ZNF469
